Transcription factor: HOXA1 (homeobox A1)
Species: Homo sapiens
Database: DoRothEA, low-confidence levels D and E
Confidence scale: A (highest, curated) to E (lowest, predicted from motifs or co-expression)

Confidence D, positive mode of regulation (12):
BCL2, CCND1, EPAS1, IER3, IRF3, LYL1, MYC, NCAM1, PCNA, PRPH, REN, TST
